Transcription factor: VDR (vitamin D receptor) (part 2 of 4)
Species: Homo sapiens
Database: TFLink, small- and large-scale evidence

Targets, continued:
ELMOD1, PWP1, TRIM2, DDX41, RASSF5, HSP90AB1, ST6GALNAC6, AFF3, C20orf141, TRAJ31, TMEM105, ARK2C, GTF2H5, PNPLA7, RFC4, RAB25, UFC1, RAMP1, AIDA, MILR1, CHCHD2, SIGLEC12, PPM1H, TNFRSF10C, MACIR,
GPT, CD5, KBTBD3, COL1A1, FRRS1, STX16-NPEPL1, TMEM169, DENND5A, ATP5F1A, IRAK1BP1, MED31, DHRS11, THOP1, DEAF1, CFAP54, TM4SF19, SIGLEC14, TET1, IRX3, RGS16, SFXN2, RPL26L1, OGG1, HTR7, RAP2C,
KRR1, LTBP1, COX5A, UMAD1, SAMD3, AKAP9, EML3, TMEM14C, FILIP1, PVR, POLE, ARPC3, APOL6, UTP6, BLOC1S3, AKAP6, TIAM1, ERMARD, TTYH2, EVL, SOAT1, FAXDC2, PPP1R12C, CCL24, APOL3,
DNAJC28, RBMXL1, KCNIP2, RXRB, LENG1, TTBK2, ANGEL1, SLC44A4, COPA, GABRG3, TTC23L, GRIA4, KRT35, ZFHX4, METTL14, ZNF578, FOXM1, FAM86B2, UQCC2, RNF208, EGFL7, TUBGCP5, NUCB1, KIFC2, NUP37,
RAP1GAP2, TSKU, RFX3, RTEL1, AKTIP, ZNF33A, ZNF182, RIDA, HOXC5, HOOK3, ARMC7, PSMC5, FN3K, PAFAH1B3, MYH14, HSPB1, PRADC1, TMEM116, RPL22L1, CCL28, GREB1, ADAM15, RNASEK-C17orf49, NAPRT, INCA1,
NKIRAS2, TTLL13, DLD, FICD, HSF1, IST1, USP53, GPR68, CDC16, ZNF785, RHOB, NDUFB11, RABL3, YPEL3, ABHD1, METRNL, NXT1, HMGN3, APC, LRRK2, TYW5, ITPRID2, GPNMB, RNF215, IQSEC1,
GMPR2, SLC25A17, LRTOMT, ZBTB38, TEF, IFI27L1, PRDX3, GPSM3, S100P, CLCN5, FCHO2, CCDC15, RAB1B, GLS, PTPDC1, HSPD1, KCNC3, MESD, JUP, EFCAB6, DENND5B, ZNF321P, HNRNPH3, EXT1, WHRN,
ABCA10, RPEL1, ABCG4, ST7L, ABI2, NARS1, RNF130, VPS36, SPN, GEMIN6, MAGI2, TMEM147, ATP6V0D2, MTRF1L, MORF4L1, HAPLN1, ZNF341, MKRN3, FUCA2, UBR1, XKR8, VEPH1, UPB1, AKT2, ZSWIM4,
BAG4, C17orf100, SLC25A29, RRAD, GTF3C2, CCDC32, EEF1AKMT2, NECAP2, ZNF780B, CMTR1, RNF213, UNC93B1, SNTB1, PUS10, ZNF626, VCAM1, ZNF101, LRPPRC, PDCD2, AK9, PSMB4, PHKB, CCNY, ZNF75A, APOA2,
DDX1, PPID, ATP5F1C, ZNF771, USP54, ZNF417, HSD17B8, SLC38A7, PPARGC1B, LRFN2, USO1, TSLIG3C, FAM110A, SIKE1, RAD18, HIF3A, DUSP7, GRAMD2B, BCKDK, TSPAN9, PPIL2, RAB5C, CDK14, STRIP2, UBFD1,
NBPF9, GOLT1A, TUBA4B, PRKN, IGLV11-55, H2BC21, HOXC13, DNAJC24, PLEK, NFS1, PPFIBP2, SRP14, NDUFA11, TWF2, RPS23, SSH3, ERGIC1, AJAP1, TRO, CD109, PYM1, EGR1, CABLES2, DLX4, HACL1,
PHYH, USP21, ALG10, VPS52, TRPM7, KCNN3, MST1, LARP6, PRSS22, ASL, ZNF222, SETD1B, SNX22, SLC17A1, AP4S1, HNRNPA1, BFSP1, METTL26, TMEM138, NKAP, SULT1A2, PPP4R1, INTS4, ALCAM, ITGA7,
HERPUD2, POLR1B, SLC16A9, C5orf47, ZNF664, STX10, ZNF721, TFR2, ACADL, PAPLN, HOXB5, TSLP, TENT5A, TBC1D17, CCDC174, MAN1C1, PTAR1, SGSM3, ADGRG1, ZNHIT3, RASSF1, APOO, QTMAN, EEF1AKMT1, NDUFB7,
TSC22D1, TMC8, MADCAM1, HDLBP, TAF8, KRT80, CSRP2, VSIG10L, SPATC1L, PXT1, STAM2, AFF2, BAZ2A, CDC25B, CTH, NLGN1, MOSPD3, REXO2, GOLGA8M, ZNF829, GXYLT1, NOTUM, VAMP1, KCNMB4, MARCHF7,
PRR18, SNCA, HEYL, SLC3A2, PLEKHA6, LIG3, HMG20B, HAUS5, STX12, SPATA25, RNF103, PIGK, CCDC112, NEK4, INTS1, HUWE1, KIAA1143, XRCC6, TCEANC, HMOX2, BCOR, KRTAP2-3, DIP2A, UBAP1L, ADORA1,
CCT4, CCNE2, MTLN, PLCXD1, ARGLU1, MYBPH, UCK1, STX1A, KIN, KIF23, RNF224, SERPINB6, FBXO38, PKP2, LLGL2, NNMT, EDARADD, TRAPPC2L, TMBIM4, KATNA1, KIAA1586, ZSCAN20, BAHD1, GSE1, NCAPG,
PHF8, CYP20A1, STYXL1, ZFP37, DNAAF19, DMAC2, ANKRD46, RPS27, GUCD1, ESM1, BTBD19, TTC21B, LGALSL, PRR12, SNAP23, SNX10, NARF, INTS13, TMED4, FAM20C, HSPB7, PRDM8, PSMG1, MFGE8, EIF3G,
VPS9D1, SEMA4C, RAB1A, EIF2B2, RANBP9, SLC16A5, CFL2, PRR4, ATP6V1G2, FHIP1A, MRPS6, TAF3, PLEKHD1, AGPAT5, STX2, UGDH, IQGAP3, ZNF100, TMCO4, PARP3, IMPA2, EOLA2, ERCC6, MIS12, VTI1B,
CLEC17A, UBE2J1, INTS5, FAM218A, TRAV9-2, MMACHC, BLOC1S2, ADSS1, CNOT6L, CBX3, CYBB, ERBB2, TRIM44, FAR1, CWF19L1, MASTL, DNAJC17, ERI2, CTSH, IGBP1, STRN4, DLC1, SELENOW, INCENP, ARID4A,
TWNK, NEB, SLC25A33, AFAP1, FNBP4, CLCF1, C1orf232, CLCN2, CHCHD4, NAA15, POLE3, TIMELESS, MMUT, MEX3A, ZNF138, CHD1, ZNF433, TRIOBP, ITIH1, MYO1H, EXOC5, ZKSCAN8, FSAF1, ZSCAN29, RPS2,
TMEM150A, ZCCHC8, TRBV13, PPIH, ZC3H10, TNC, BCL2L13, FAHD2A, CNDP2, IGFLR1, NUMB, SYNE4, HPDL, NAXE, PTPRU, PTPN7, QTRT1, ARL4A, RBPJ, ERLEC1, RPS16, CCDC7, TEX38, PTPN18, MSH6,
RPLP1, DLG1, B3GAT3, MYBPC2, RHOF, MT1E, ERG, PDIA4, ELF2, MTMR14, ABRACL, DTNB, RAB5A, RBP7, NPDC1, SLC17A7, MAP3K3, GPR155, ERLIN2, BORCS5, DET1, CCDC9, ZNF605, ASTN2, TBC1D30,
CERK, CFAP206, CD8A, MTFR1L, CLDN8, PPIB, TBC1D15, AGTRAP, PISD, EFTUD2, IFI44, TRAPPC4, PDE8A, MEMO1, SLAMF8, H1-0, ATP6V0A1, ARF3, POGK, BOD1L1, DOCK7, PDZRN3, CDKL3, CHUK, ZNF581,
ATXN1, FAM162A, TNFRSF11B, UBE2E1, CLMN, GAB2, PHF11, NTAN1, CNGA3, GET3, SMIM20, NFIB, ELAC1, GALNT4, KRT83, ZNF17, SLC41A3, HSH2D, VDAC3, PEA15, TATDN3, HENMT1, MLH3, RRAGB, CPNE1,
KLF9, MBP, PCED1B, SLC35E4, TAF7, ABL1, DDX24, TSPAN17, STRADB, NT5C3A, VMA22, MYCBP, CFHR3, HEXIM2, NRF1, CMC1, ELP2, CDC42EP4, ZNF567, SBSN, TBC1D12, HNRNPA2B1, CNPPD1, KLK6, MTMR10,
DNAJC5, GMNN, MIGA1, VCF2, TMEM25, USP9X, NDUFA6, DSN1, COA1, MOCS3, TFB1M, F11R, PPP6C, ZKSCAN4, TP53AIP1, LFNG, CD163, BAIAP2, TATDN1, PNPLA8, NPEPL1, CFAP410, C2orf92, AOC3, LAMB1,
IRF2BP1, CTIF, TEX48, KATNAL1, ZNF773, DIO1, TAP2, SDK2, NELFB, MIPEP, HTRA1, EPG5, SHC4, TMEM184A, ANKRD33, NDUFV1, KCTD21, GAREM2, C1orf226, PRTG, CBLB, PLXND1, KRTAP4-4, LGALS2, C1orf50,
CAMSAP2, UBXN6, ALDH4A1, GLE1, LAMB3, MMP8, GREM1, SERAC1, FAM220A, MEF2D, FEN1, PNPLA2, ADHFE1, OXA1L, SNX21, NSD1, ZNF680, DPY19L4, PNKP, EMC9, LHFPL5, C12orf56, ATP5MC2, ACIN1, ANKFY1,
DNAJB1, H3-3A, PRPF40A, VPS50, MEGF8, CDH2, TOR4A, APAF1, AGO2, NCOA4, ARHGAP10, USP28, STRAP, ANXA13, KMT2E, ETFBKMT, BBOX1, SCNN1G, ANPEP, CXCR3, TMEM167B, BLM, ANKRD40, SLAMF7, MTCH1,
WDR31, LZTFL1, AP1B1, IGLV7-46, DKC1, BAP1, TXNDC12, SPRR2D, ESPL1, MCL1, NDUFS8, FILIP1L, LRP4, LSM10, CCL2, MYT1L, MDH2, TMEM203, CFAP47, ZNF106, PPP1R36, SNX32, ACSL3, PPM1N, PTPN1,
PLCD4, CAMKK2, GET1, CDC25A, FMNL1, PLAC8, ELAPOR2, NAA20, NEFH, MRAP, ZC3H12A, DZIP3, DUSP28, IL12B, HLA-DPA1, TMEM256, CCDC47, KRT36, NR2F1, TMEM18, XPO6, PM20D2, ACTB, FAIM, TLE1,
PDE7B, METTL25B, CACNB2, RFC3, TMEM123, GINS1, MTTP, ZNF592, LAMP3, SLC19A2, RILPL2, ZNF44, CDH23, RCOR3, CRYAB, TRAPPC6B, ALDH2, PTPN22, QSER1, ZC3H18, SERPINA9, WIPF1, SP100, TRPM8, SEPSECS,
MRPS7, RPL26, PKD1, IL12RB1, GPATCH11, C19orf25, CEBPB, FDPS, FAM168B, BMAL2, FRMPD2, CDC42EP2, PPP6R2, MTERF4, MED19, SETD5, DNAJC11, TRPM2, CALU, DNAJC27, SLC36A1, HEATR5B, SIDT1, H2AC12, PRDX2,
HEBP2, SMC5, LRIG2, PPRC1, GNAO1, ENOSF1, ABHD16A, FASN, DRC8, SRSF5, SEC23IP, TSPAN10, ERAP2, TMEM154, CUEDC2, RBM19, PLS1, UMPS, DTD1, ZBTB1, PRSS16, CCNT2, SEC24C, IL10RA, ETS2,
SRGAP1, CPE, MRPL54, CEP120, TMEM126A, CFAP46, TEX28, ZNF391, CALR3, YBX2, SERPING1, IFITM1, CCDC6, TNRC6A, GNB1L, PDCD2L, KRTAP19-7, OGFOD2, RNF187, INTS9, PDZK1IP1, ATP2A2, TBC1D9B, MRC2, CLDN14,
SPSB1, APLP2, PICALM, UQCR11, STIM1, HDHD2, SH2D3C, FABP3, EFCAB10, TOR1AIP1, TROAP, SYT2, TRIP6, GJA9, COQ6, RBM6, CD19, EIF3K, MFAP1, GPR137C, TLR1, PLEK2, PELI3, CTBP1, ABR,
PEAR1, DVL1, KIF19, GNB5, SAMHD1, GNAI3, ZNF200, PSD4, CGN, CFL1, SIGIRR, FOXN2, SRCIN1, ILDR2, PHF3, THBS1, PEX19, ZNF570, MAX, FBLN2, DOLK, LIMA1, GPCPD1, HAUS4, CCNE1,
TMX1, NUMBL, TUT7, DDX10, HSPE1-MOB4, CDC14A, E2F7, OGFRL1, DCST2, CMC2, SUPT5H, ACAD11, IK, NXPH3, VPS8, LIM2, ROGDI, ARSD, ZNF763, GPBAR1, EPHX2, STIM2, HTR1A, STAP2, FAM161A,
RANGRF, TANC2, CNOT9, ABCG5, CCDC57, FER1L6, DDHD2, FTCD, EI24, LTBR, OLFM2, GPR160, KIFC1, HERC1, SLC35B4, RNF121, SCRN3, FBXO31, PSORS1C1, TRIM22, EIF3D, JRKL, LRRD1, C9orf72, EPHA5,
CDK2AP2, MRPS18C, PHF13, GNA12, RELCH, PLEKHG1, ABHD18, PTP4A3, FJX1, B4GALT7, GRK3, ERP29, MCF2L, PRMT3, SERPINF2, TIMM50, TMEM63A, ADGRA2, RNF225, AMDHD1, RUFY1, RABGEF1, TRAM2, HTR5A, ATP5ME,
APPL2, MZF1, KLF13, TMPRSS11F, MFAP3, KANSL1L, MPG, HPS1, NPRL2, MYH7B, CACNB4, SUPT20H, KIAA0930, AJUBA, C1orf159, SRGAP3, MNAT1, HIP1, SLC48A1, KDM5C, PTH1R, ANG, CRTC2, TMEM220, PURA,
SNAP29, HNRNPU, ZFP36L1, MAGIX, ACBD5, ZNF79, SLC12A2, NEDD9, SDK1, GSK3B, SYT12, TECR, TSN, RPS27A, PGBD5, SETBP1, LSG1, PPIA, CYREN, CD164, RAB33B, ACSF3, DNAAF8, ZNF134, RAB20,
TM4SF4, CYP51A1, PRR5-ARHGAP8, SLC29A3, PIGG, KAZALD1, NR5A2, MLLT10, ADAT2, PLA2G2A, KLLN, PSMG3, NF1, ITGB1, IZUMO4, TCEA2, MRPL50, TCAIM, MRPS16, ZMYND8, ENPP4, AKIRIN2, AOC1, ZSWIM3, DNPEP,
ATG7, CNPY2, DMXL1, SUDS3, LRRC8A, DTX1, EIF2S2, BRIP1, LAG3, WDR45, TMT1A, DGKH, NKD1, KIAA1755, TTYH3, HPCAL1, CNPY4, IL2RB, LYRM1, ZNF749, SSR2, RAB11FIP3, GATAD1, SLC10A5, SLC25A46,
RAB43, CD2BP2, BMPR2, POMT2, ZNF596, SSBP4, NPC1, FAM50B, KIF13B, MAPK11, RASIP1, WTIP, SEH1L, PSMD6, RNF135, ZNF502, ZNF473, C11orf71, BAZ1A, TRBV16, ZDHHC6, ZNF207, ZBTB18, SUPT4H1, EAF2,
PLEKHJ1, USF1, IKZF4, NR0B2, FUZ, KRT34, STON2, PSRC1, USP42, KALRN, NPAS4, SDS, TUBB, SLC7A10, PCF11, LSM1, EIF2AK1, ARL6IP1, GPR141, FASTK, ARV1, CARD18, PRND, NAE1, HSPB9,
SAV1, FSTL5, MRPL19, ATL3, RFTN1, FUT8, EPS15, RPL13, HTN3, TRIM39, LRIG3, REXO5, MAN2C1, TMEM64, BRWD1, SYK, TLCD5, TRHR, MACROD1, ZC3H13, SKAP2, XYLT1, RUMY2, UGGT2, CGGBP1,
C8orf58, ASF1A, R3HDM1, MCOLN1, NBN, MRPL43, DSCAML1, SHISAL2A, RAET1L, RMC1, PEX7, HSPA2, LYPD5, SFSWAP, UBTF, DDIT3, DNAH14, ENOX2, TAF5, PABPC4L, SUCLG2, RPS7, USP25, NLRP3, CEP250,
ZNF215, MRPL48, SAT1, BICDL1, EIF1, RIPOR2, SH3BP2, BARHL1, CNTN4, C1orf52, SLC35A3, TLR6, RBM47, CLN6, HYLS1, MTHFD2, STOM, PIERCE1, MYOM3, INTS6, RPA2, CDC7, KNSTRN, SRSF2, SEC61G,
ZPBP2, WDR48, RWDD2B, HECW2, SPOCD1, PTGR1, MEAK7, PANK2, MORN1, PHF12, ZNF470, ZNF296, CCDC169, SMARCC2, FBXL12, DDX54, ERVK3-1, IMPDH1, FOSB, DYNLL1, STK38L, SYMPK, CD1D, RBKS, CORO7,
COIL, ABCA4, MECP2, HEY1, ZNF667, HMGCR, TENM4, SAMD8, TLE4, SNRK, MINDY3, TMEM260, NCKIPSD, CPS1, ALKBH1, UBL7, SNX3, NACC1, DNER, PDXP, CLTA, PLEKHM1, COL7A1, DEDD, SHARPIN,
HIRIP3, CCNL1, SYN3, STK3, SLC25A12, MGAT4B, MFSD12, TBC1D22B, TFAP2C, SLC25A6, NUDT4B, SLC6A6, TTC12, GTF3C5, EDC3, ABITRAM, TM2D1, NABP2, RNASEK, HOMER2, PLK2, DNA2, PLAC9, KCNJ15, DLG2,
ZBTB12, TTBK1, AARD, TAFAZZIN, TP53BP1, CSNK2A2, CLIC3, EVI2A, KIF27, RHEX, GAS2, PIGS, BRD3, UBALD1, B3GNT2, ITGB4, MACC1, TUBB6, WDR5, OSBPL2, BEGAIN, ZMAT2, KIFBP, ZFP90, ZNF621,
ZYX, CHD9, DCAF10, JRK, BCAT1, SELENOK, SH3GLB2, EOMES, TRIM3, SLC27A2, PHF14, MYOM1, DLST, ZHX1, NOC2L, MYL10, DHX30, RASAL1, TUBB4B, CFAP45, MALT1, NOD1, SHF, ZNF513, RPL27,
ZMYND12, TMEM100, ATF6B, ELK3, SFT2D1, SMAP2, LAT, GHR, VAMP5, ARRB2, CILP, SLC2A8, INF2, DOCK5, ZNF891, TINF2, NFATC2, UQCC5, YTHDF2, VMAC, DBF4, HRCT1, EDEM2, RAB29, GAS2L1,
DTX4, SIX1, SLC26A2, PEAK1, NFIC, FBXO30, PCSK1, BIRC5, PPP4R4, ZNF677, COMMD4, MTMR3, AZIN1, CHAC1, RNF5, ENAM, STAR, MAGOHB, AUTS2, H1-4, ZNF45, TMEM127, ACAT1, MON1B, LSP1,
ELL, CCDC121, LYPD1, YBX1, PLPPR4, WDR49, FUBP3, TIMM8B, RCE1, NPM3, FAM124B, SEC24B, C10orf67, TGFBR2, GALK2, ZNF142, PPIL4, FYTTD1, IFIT5, ADGRF1, TCN2, LIMS2, BTAF1, CNST, CST5,
BTN3A3, AAAS, SLC25A37, CP, EOLA1, JSRP1, VPS72, ING2, ARID5B, TGM5, CAPZA1, RIF1, RRBP1, RNF185, PLEKHA5, PTCH1, FMNL3, GADD45A, SPIN1, NAB2, LRRC74B, CARMIL1, PCNX4, ATMIN, PDCD10,
MYO15B, ANXA4, TYMP, SELPLG, ELMOD3, TSLIG3A, PRODH2, SEMA3D, PIP4P2, TPM1, RASSF3, DOK1, DEFB119, TSPAN31, ZNF654, FGB, SAXO2, NADK, LZTS2, MARCHF10, ZNF460, PLEKHA2, ZNF224, PECR, KLHDC2,
FAM204A, ABCA7, DERL1, HERC6, ZNF766, FBXW8, SLC30A5, C19orf67, SPATA2, CFAP263, NSDHL, MNMIP1, CKB, DPF2, NUDT7, SLC50A1, ARHGAP32, DNAI7, TSNAX-DISC1, DHRS3, USP30, TSHZ3, ACO2, RBM12, ZBBX,
UEVLD, SREK1, COL3A1, ANKZF1, PDIA2, MLST8, TRAPPC2B, LETMD1, PLCB3, PARL, ZNF195, CDK16, MED26, SLC25A18, C14orf132, FCER1G, WDR12, ADAM9, G3BP1, RHPN2, MMS22L, HNRNPAB, RP9, REPS1, NEGR1,
ZBTB21, GPT2, DYNLT2B, SLC2A9, MAF1, CCDC13, SDCCAG8, TRIM8, COX15, ESRP1, TRIM31, COPS6, PLXNA3, SEC14L5, PAXX, PRTFDC1, DPH3, MMADHC, COL5A1, TMEM265, FOXO6, OFCC1, LRATD1, RMDN1, BAZ2B,
FKBP9, GNPTG, PERP, RASGRF1, GSPT1, RRAGC, PGM3, PRELID3A, NOP14, MOB1A, CCDC127, CXCR5, SLC7A6, TNRC18, WWC3, HSP90AA1, KCNN4, APOBR, CDK1, TMEM165, ZFP36L2, MGP, PLEKHG7, EXOC7, C1GALT1C1,
SNIP1, MZT2A, FCRL5, TRAP1, FBXW5, SIAH1, FAM219B, PAPSS1, DCTN1, IL17RB, HS3ST5, DNMBP, RIC8B, RTN2, QTRT2, SEM1, IKBKE, HLA-B, STT3A, CXXC5, HBP1, GMFG, VCL, ZNF333, HSDL1,
EPS8L1, TREX2, UBE2W, MYO1F, TRAJ29, BST2, PAXBP1, SLC26A7, DHX40, IGIP, SYTL5, PGGT1B, PRMT2, TAPBPL, NIPAL1, ZNF736, FCER2, PARVB, GLO1, GALK1, SERTAD4, PSD, UNC5B, SSR1, LATS1,
SYNJ2BP-COX16, AQR, WDR47, RCBTB2, KRT79, OXCT1, MARCHF3, MRPL20, DPH1, PCED1A, CPA6, SMIM24, DTX2, TSHR, WDCP, ZNF496, SAMD4A, TTLL9, LMTK1, ATXN2, TMEM53, TMEM156, PPP1R3D, KMT5B, SRD5A3,
CCNJ, ZNF160, FYB1, TMED5, ELOVL6, FUCA1, ELAPOR1, CLINT1, AK6, MAP3K10, RRP1, CLHC1, ANAPC5, POLR2J, GSTA4, ADO, FHOD3, ANTXR1, PAIP1, FRAT1, S100A13, NCOR2, ALKBH5, PIP5K1B, ISG15,
SPOCK3, KDM6B, NR2E3, ACTL6A, CD276, MYLIP, NFX1, KRT32, METTL9, EFCAB12, TLK2, TAF1D, MBIP, TEX22, THTPA, FLYWCH2, FRMPD4, AARS1, FRMD8, COTL1, MT-CO1, ZNF691, MAST2, PIR, ATOSA,
ZNF511-PRAP1, PTGR2, CHST2, LMNA, ZNF280B, IRF2, ZNF264, SSTR5, SEC24A, CHMP4B, BAK1, CSNK1A1, NAV3, DEPDC5, ZIC1, ZNF638, FLOT1, AZU1, SHMT1, MYEOV, TONSL, C2orf76, TERF2IP, FADS1, CSF1,
ICE1, PRR14, HBS1L, CCNG1, CTU2, KRTCAP3, MTCL2, ALKAL1, ROPN1B, PRMT5, NME2, NUDCD1, OR7G3, FAM182B, PDGFRB, ASH1L, EVPLL, ARHGAP25, CORO2B, WFDC2, ZFAT, EPB41, LMBR1, CD300LF, SEMA6B,
HSF2BP, P4HB, CCND2, PPARG, PLXNB1, UBLCP1, FZD5, AGR2, PRXL2A, MPST, GPN3, NRBF2, LGI4, PSMD13, ANKS3, SLC38A3, DIDO1, SLC16A1, SLC26A9, RAN, ZNF497, HRH4, KBTBD4, CSF2, LNP1,
GABRE, MEPCE, DNAJC13, KRABD4, NRSN2, STOML2, SLC25A42, JAM2, POLR1C, CD48, C9orf40, SSB, FBXO11, BACE2, GADD45G, ZHX3, PKD1L1, TRABD, FAP, RBP5, RUNDC3B, CFAP300, BRMS1L, FBXL14, POLI,
FOXL2, ARL6IP4, CLTC, SERINC1, TRIP11, SCUBE2, CCDC43, PIWIL2, HGFAC, PDP2, GPALPP1, FBXO32, TRIM69, MORF4L2, ANKRD13C-DT, MAD2L1, KANSL3, RAPGEF2, LIAS, SLC25A51, TWIST1, INTS8, UBE2Q1, PRDX1, SPATA31F1,
FANCE, FRY, STRIP1, PTGIR, PIAS2, PAPOLA, HPD, ALDOC, TBCE, SHKBP1, RALY, PMPCB, CNRIP1, PPP1R13B, UNC45A, PCSK7, FXYD5, PYGO2, METTL18, TOMM6, BTG1, TRMT61A, RIPPLY1, SLC39A9, MARK3,
TBL1Y, CHML, SNRPB, FER, HS6ST1, ZER1, RPL19, PSPH, MPND, P3H1, AOPEP, ACY1, ZNF143, DDX59, PIGN, TNFRSF10A, FAM216A, EHHADH, SNX27, MED13, KLHL20, DALRD3, CLSTN1, DNTTIP2, ABL2,
SP140L, DHX16, MX1, SHISAL2B, DYRK1A, FAM222A, R3HDM4, ARHGAP35, IQGAP2, SLC5A10, CFAP57, CTSB, LRRC46, GABRR1, DYNC2I2, ELOA, ATP8B1, SEC14L1, RPL24, GCK, TAF4, HK1, CCR3, ZNF451, CREG1,
RFFL, GNB2, C1orf21, HHEX, PCBP2, ARHGEF3, RPUSD2, SH2D3A, RNF123, HEXIM1, CA13, SACK1B, FBRS, ZC3H14, SCG2, PNRC2, SNW1, ZNF609, SPATS2L, IL1B, ZNF589, SF3B5, RAD54L, TRAC, STAG3,
ZNF671, FYRD1, OST4, ADAMTS14, ZBED8, TFAP2B, TRAJ32, CGRRF1, AVPI1, DSTN, ANXA6, SCLT1, TMEM68, TMCO2, IGLV3-19, SCNN1A, RAD51C, CNOT11, CCDC33, NIT2, HK3, LYPLAL1, OGA, PDCD5, LCMT2,
PIGB, MRNIP, ING1, CINP, POLH, MTIF3, COPS5, RCCD1, TRMO, C15orf62, PSMD5, OSBPL11, IGKC, NUDT8, CHST11, UTP11, PDE6A, RPL3L, IGHMBP2, CLOCK, GAB1, IGLC2, VDR, AKR1C3, KHSRP,
ZNF2, STAM, AEN, MYL6B, NFIA, RNASE4, TMTC4, WAC, MFN1, LRRC49, PRPF38B, PSME1, PABPC1, RPL41, CCNA2, TANGO6, RNF6, ACO1, ZNF564, ANGPTL2, ATXN7, NR3C2, ANKHD1, ARCN1, AP5Z1,
RPL18, CADPS, BLTP2, CACYBP, BBOF1, GTF2IRD1, DCUN1D5, UBR7, PIERCE2, CENPB, ZGRF1, ZC3H11D, ZFP36, TBR1, SLC8A3, CCNC, ABAT, MRPL2, BLK, CHKA, TOP6BL, OR6P1, LEMD3, RANBP3, ANKRD9,
E2F3, ZNF331, MTMR9, EPCAM, DHTKD1, IFT27, ULK3, ARID3B, BLID, EYA3, DRC3, DYNC2LI1, ZNF223, TESC, HSBP1, SMPD4, TSEN34, ADGRG6, NDRG3, EIF6, CTDNEP1, RPA3, TBC1D22A, SEMA3C, RUBCN,
SEMA7A, TNFAIP1, GUSB, SNED1, C1D, XAF1, RAD9B, RTN4IP1, TSPAN1, EIF4EBP2, SUSD1, ITPRIPL2, HAX1, ZNF518A, TBC1D16, RFX7, PIP4K2B, ADGRA3, LENG8, AMMECR1, ENTPD8, LAMB2, ME1, HROB, SPCS2,
ZNF510, ZNF761, KLHL23, SLC46A1, MTRR, EIF3A, FANCI, EYA1, ARL14EPL, LARS1, CRB1, PLEKHB2, CRACDL, SMIM10L1, EWSR1, PDE4A, ASPSCR1, FOXE1, ZNF439, POLR3E, COA3, WBP2, TMEM79, NOXO1, HNRNPK,
SLC35D3, FXN, CASP2, INTS11, CTNNB1, AP1S2, LRRFIP2, SERPINB7, MYG1, SPECC1, CHPF, PRSS1, NUFIP1, PIK3CA, CCT6A, DST, C22orf39, MDH1, FAM47E, SLC35E1, ZNF354B, GPR161, ABCG8, BMF, ESR2,
TAPT1, OLFM1, SFXN5, NCAPD2, BANF1, SLF1, USP14, RRP12, SLC35D4, ALDOA, FARP2, FAM222B, SETDB2, PBRM1, UQCC4, TARS3, MYBL1, ATRAID, OCC1, ZNF714, TMEM234, EFNB2, RASGRP2, MIR1915HG, PIK3CD,
TIMM13, DPM1, SLC2A4, PARP8, INPPL1, CNR2, SLC19A3, GLI2, MPDU1, TAF12, DIP2B, RSL1D1, ZIK1, RBM20, ADAMDEC1, AGFG2, TWF1, CUL5, PAAF1, LBH, TNFSF14, ATP2B4, WDR4, SLC52A2, FAM177A1,
BASP1, USP17L23, EIF1AX, ADIRF, ANKRD13B, IL4I1, SNX8, UPK2, PKHD1, RIMKLA, ARL2, NSMCE2, SKIL, ZNF529, RNF34, PITHD1, FGFR3, TIGD6, SYT11, AP2B1, RNF168, C5orf24, PLCB2, GATA6, ETV5,
ACADVL, OSR1, C11orf21, NEMF, RPL4, SECTM1, EXT2, FAM161B, TBX6, PTCD3, ASDURF, CREM, PDCL, AHCYL2, OGDHL, IFI6, SIRT7, BEST3, OFD1, RAD51B, ZNF287, SH3RF1, CERS5, PLEKHH1, EPPIN,
PARPBP, CCDC97, TRUB2, XRCC1, MPDZ, EXOSC2, FBXO9, NFKBIB, SH3GL3, PLXNB3, MARCHF4, PPP2R3B, BRMS1, DHFR2, DOCK10, ABHD15, PLA2G2E, MED1, AMD1, HM13, TLDC2, CYP24A1, CELSR3, ZSCAN22, EEF2,
CASP6, PRPF19, LILRB4, ZNF627, ENG, ZNF136, SAMD10, EIF2AK3, STT3B, KIF11, YEATS2, SLFNL1, COL11A2, CALD1, RILP, SNRPD1, SMAD6, NSUN6, ANKRD13D, OSER1, AARSD1, PAIP2B, TMEM78, TKTL1, LRFN4,
VIM, RNMT, TTC38, PDZD7, ATP10A, GCA, EEF1G, NDUFAF4, AMOTL1, IFIT1, RC3H2, PANO1, USE1, MEFV, RAB2B, ZNF268, UNC5C, BPNT1, TRIM5, B4GALNT1, SLC25A36, HSPA5, SKIC8, MFSD1, CDC25C,
BOP1, TSR2, RUNX1, GPR137, ZC2HC1C, STK17A, CYC1, MATCAP1, HAGH, PDXK, ATL1, METTL24, H2AC14, NOS1AP, TMEM14B, DIS3, PAM, CDKN1A, SDF2, ALAS1, MS4A8, DOCK4, C2CD3, TM4SF20, MBOAT1,
TM9SF1, UACA, HS3ST4, GALM, ARHGAP15, EEPD1, MOCS1, PTGDS, SLC4A8, MACO1, IQCN, TRAJ22, PPIF, NLN, PSG6, CDADC1, LST1, HAGHL, SARM1, PHPT1, CORO1A, SRPK2, ZNF550, SERPINA1, COG8,
MARCHF5, RRP1B, MXD3, ZC3H8, ALAD, ANAPC7, NIPAL3, AMOTL2, METTL3, TMEM120A, MRPL15, KRI1, CHP1, ECE2, AKAP10, C7orf57, IRF2BPL, ADH1C, DYRK3, EAF1, SH3RF2, CD72, GNPDA1, TXNDC11, CFAP90,
ASPM, BCAT2, FBLIM1, S100A16, MPI, ZBTB44, TMED1, AGPAT3, PIGV, SP7, OTUB1, ZNF318, MRRF, ARL5B, RNF31, MMP2, XPO7, TMEM134, MBTD1, FSTL3, PILRA, AP3B1, PRRG2, SACK1G, GPN1,
CDKN2D, S100A9, LRSAM1, KIF3A, ZNF175, DTYMK, DLL1, SOS1, TMUB1, RIN3, HOXB9, PLEKHN1, TAF6L, ZNF256, DLGAP5, LZIC, EXTL2, PIM2, MVK, ATP11B, PAEP, LGI2, ARHGEF11, NOA1, ZNF491,
YES1, C16orf46, ZNF319, TOX4, PDLIM4, CENPQ, ARPIN-AP3S2, MMAB, PTK6, RPS10-NUDT3, TMSB4X, XKR9, CDC40, LY86, LRPAP1, TPP2, YJU2, ZFR, CCER1, TNPO2, ACOT11, UBB, WASF2, MAP3K21, ADCY2,
THOC1, ZNF674, NEU1, LTAP1, DERL3, KCNH5, PPP1R21, PTRH2, CASP8, PCOLCE, DDB2, LPCAT3, RAPH1, PES1, DDX50, ARRDC3, DHPS, MAIP1, GGT6, CIBAR1, SULT6B1, INVS, MYO1B, TNNC2, GABARAPL2,
CENPS-CORT, TMEM41A, SERPINB8, ZKSCAN1, LSR, ARMC1, CIITA, L2HGDH, SSR3, TBC1D24, SPAG6, SART1, C1orf105, ZNF217, ADPRS, CDK11B, SPCS3, FCRLB, KCNMA1, HMGN1, ITPKB, TMEM87B, SNX2, SEC61A2, ERCC1,
C4orf46, DCP1B, SV2B, CENPX, MORN4, ZNF219, CCR1, XPR1, COQ5, PADI2, DIPK1A, SIRPB2, CLDN19, SLC38A2, MED27, CRADD, DCLRE1A, AHSA2P, CCDC142, ATP5F1D, ARPC1A, RDH13, APH1A, PCNT, SNX6,
DGCR8, NSFL1C, GOPC, CLASP1, SEPTIN2, GPR132, THEM6, LRP6, UROD, VPS13B, HSD17B14, RPS13, NUP153, WLS, SAR1B, SRRD, TMEM208, LONP2, ABHD12, PPIP5K2, ACP2, LOC402624, NXN, SDCBP, TC2N,
RSPH14, PPP1R1B, ANKS1B, HSD17B10, OXLD1, DDX52, PAK1, ETV6, DGLUCY, DNAJC18, FOXP2, POLR1H, OVOL2, UXS1, IL6R, CAPN5, ELAVL3, CBFB, ITSN2, AFAP1L1, ZNF747, ZNF821, COMMD1, CD83, TUSC3,
EIF3F, ACTG1, SF3B1, ABHD8, HNRNPL, THUMPD1, PPP4R3B, BAG6, MBNL3, RHOT2, DOP1A, UGT1A6, NEK5, SVIP, GSKIP, HMCES, STK10, AQP1, ATP1B3, HEG1, LIMD2, PAN2, GATA3, RPS12, MAPK1,
SLCO4A1, CC2D2A, ZNF652, ARSI, PYGL, ZMIZ2, C20orf96, BCKDHA, BCS1L, SLC31A1, BRD2, PLCXD2, ASB1, CALR, TAFA5, CFAP58, FAM13A, APBA1, TNFRSF10B, PCGF3, CTNS, PPP1CB, FAS, ZNF594, CXCR4,
SPACA9, EGLN3, ZBTB25, MCM10, ZNF624, RPP14, SHLD3, OCLN, IFNGR2, FAM135A, TEAD1, AQP4, MANBAL, PARS2, STARD3NL, BCL2L12, NRP1, TRIP4, SIM1, IRS1, SUGT1, RARS1, GTPBP4, NME4, STK25,
PLGRKT, CCDC186, CDC37L1, ASB8, SYNC, PRR3, ZDHHC2, TMEM161A, SCAND1, TTC4, ALOXE3, ODAD3, ARL3, PSMB5, PHKG1, NOL10, BTBD8, ANKLE2, GNA11, CCL18, TRAF6, TEDC1, NEDD4L, FBXO21, KDM4D,
FANCD2, ZNF85, HDAC4, FAM184A, NR1I2, DNAJA1, APEX1, LIN7B, RAD17, BSCL2, RNASET2, PLD6, MON1A, LINC03040, ITFG2, SPPL2A, RALB, DUSP23, SEPTIN10, ZNF784, LANCL3, STXBP5, CYYR1, FZD3, MEF2C,
TRAPPC13, RSPO1, HNRNPDL, PLEKHG5, PIP5K1C, LTC4S, LRP8, NDST3, APBB1, SMG8, MAPK15, CHD3, MTAP, CFB, TRIB3, FBXO45, RETREG2, CCSAP, KCNS1, NGDN, TBC1D10B, MRPL18, AGRN, MSI1, PRKG1,
TM2D3, SPINT1, NDRG2, SLC45A4, RPL6, NUP160, LRRC8C, SECISBP2L, GALNT12, LDLRAD4, MICOS10-NBL1, ANKRD39, VGLL3, STXBP6, CDC20B, PALB2, TM7SF2, TMC5, CYP2C8, SOX7, C19orf12, SLC35A5, FCAMR, JMJD1C, PRR15L,
MROH5, HTRA2, SPAG7, BCL7A, SAR1A, MRPL45, OSBPL5, SLC60A1, RTF2, STX7, SENP7, CNOT1, LCP1, MED20, TEX2, KCMF1, ABCF1, MS4A1, CDK20, LY6G5C, AKAP11, KCNH2, AIRIM, SHC1, INPP5A,
RBM15B, RNF41, DNAI4, ZFHX2, DGCR6L, ARHGEF10, BRD8, ERBIN, GLRX, TRIM29, KIF26B, CX3CR1, GATD3B, ZNF599, TTLL11, SKIC3, ZNF354C, ZMYM5, ZNF133, CCDC157, CDC42BPB, TTC3, FIBP, GPATCH4, TAB3,
CSPP1, IQCB1, TESK2, UBL3, KIF2C, BNC2, SZRD1, PKN3, VOPP1, LRRC69, NIPAL2, PAOX, UBASH3B, RASGRP3, ARFIP2, BUB1, JAK2, ASF1B, SEC61B, HTRA4, ADGRG5, DOK6, USP2, SLC35F5, SLC23A3,
PHLDB1, RC3H1, DR1, SECISBP2, CLSTN3, POLD1, WARS1, SBDS, PARVG, FCHSD2, TFIP11, C11orf91, LSM14A, PRELID3B, SAMD4B, TRAF4, PYCR3, PTMA, PRR5, NMB, NCAPD3, G2E3, H1-5, TMEM230, REPIN1,
GSS, UNC13C, FBXO34, CREBZF, IL6ST, WWP2, MTHFR, UBA5, TMEM179B, C19orf47, LYN, ANKRD23, ZNF277, VGLL4, MIEN1, SNRNP35, ST3GAL3, GLI4, HECTD1, LONRF1, UGT3A2, ROBO4, ASB9, USB1, TMEM273,
PRRG4, PACS1, EIF3H, BOLA1, RAPGEF1, MUS81, CHIC2, R3HDM2, LCOR, LARP7, UTY, CCDC69, MYORG, SMIM1, ANKRD36, SV2A, TNFRSF17, SOCS5, MSRB3, HDAC8, HIVEP3, POU2AF1, RNASEH2C, ATAD3A, PTGES3,
DIP2C-AS1, SALL1, OR13J1, SSBP1, NARS2, SLC7A5, MT-ND4, SGSH, DPY30, GORAB, CYGB, ZNF444, VAT1L, TCHP, SPTY2D1, GNGT2, RASL11B, PHF7, MTMR8, KARS1, PUS7L, TMEM242, AKT1, BTBD1, DPM3,
TCP11L1, THY1, RAB12, MED14, TACC1, CD300LG, RNF13, OR4K1, CYB561A3, CIRBP, TPRG1L, SPIRE2, RPP21, SPATA1, KRT6A, STOML1, FXYD2, FBXO22, MRAS, CSKMT, PANK1, SH3YL1, MYO7A, ITPKC, PSMD11,
DNAH2, ASXL1, BZW2, PRIMPOL, KCNAB3, INTS10, TXNDC9, NDUFS4, SH3BP1, AK2, DCAF12, TUT1, NUDT21, MGST3, ACOXL, RBM7, NDUFB2, AAR2, ANKS4B, PRL, CHAF1A, PPP6R1, ZNF852, UQCRB, SHLD2,
GAB3, PMFBP1, IP6K2, STEEP1, ZNF227, SLC37A2, CCDC82, MRPL42, FOXP4, CALML4, RNF14, PTTG1IP, STN1, NLRC4, TMEM54, MED11, BLCAP, RASAL2, DKK2, GPR18, PYGM, TICRR, PMS1, CSHL1, KRT17
